establishment or maintenance of cell polarity regulating cell shape
Mus musculus, Gene Ontology annotations

Any cellular process that results in the specification, formation or maintenance of a polarized intracellular organization or cell growth patterns that regulate the shape of a cell.

Identifier: GO:0071963
Parent terms: is a establishment or maintenance of cell polarity; is a regulation of cell shape
Aspect: biological process
Evidence codes: IBA biological aspect of ancestor; IEA electronic annotation; ISO sequence orthology; ISS sequence or structural similarity

Genes annotated directly (4):
- Parvb (parvin, beta): involved in, ISS; IBA; IEA; ISO
- Mark2 (MAP/microtubule affinity regulating kinase 2): involved in, ISO
- Parvg (parvin, gamma): involved in, IBA
- Parva (parvin, alpha): involved in, IBA
